# embryonic heart tube anterior/posterior pattern specification

Organism: Rattus norvegicus
Source: Gene Ontology annotations
Aspect: biological process
Evidence codes: ISO sequence orthology

The establishment, maintenance and elaboration of cell differentiation that results in the anterior/posterior subdivision of the embryonic heart tube. In Drosophila this results in subdivision of the dorsal vessel into to the posterior heart proper and the anterior aorta.

Genes annotated directly (3):
- Foxh1 (forkhead box H1): acts upstream of or within, ISO
- Gata4 (GATA binding protein 4): acts upstream of or within, ISO
- Bmp2 (bone morphogenetic protein 2): acts upstream of or within, ISO

Identifier: GO:0035054
Parent terms: is a anterior/posterior pattern specification; part of heart development
